# PMC4167483 F1

Organism: Homo sapiens
Source: Enrichr library PFOCR Pathways 2023
Set type: genes read from a pathway figure of a published paper
Resource: https://pfocr.wikipathways.org/

Genes (10):
- GLI1 (GLI family zinc finger 1)
- EVC (EvC ciliary complex subunit 1)
- IQCE (IQ motif containing E)
- SMO (smoothened, frizzled class receptor)
- HHIP (hedgehog interacting protein)
- KIF7 (kinesin family member 7)
- EVC2 (EvC ciliary complex subunit 2)
- PTCH1 (patched 1)
- SUFU (SUFU negative regulator of hedgehog signaling)
- EFCAB7 (EF-hand calcium binding domain 7)

Study: PMC4167483
